Organism: Schizosaccharomyces pombe
Source: Gene Ontology annotations
Aspect: biological process
Evidence codes: IMP mutant phenotype

Genes annotated directly (2):
- trm141 (actin binding methyltransferase): involved in, IMP PMID:27354703
- trm140 (tRNA (cytosine) methyltransferase): involved in, IMP PMID:27354703

GO term: tRNA C3-cytosine methylation
The process whereby a cytosine in a tRNA is methylated at position 3 of the cytosine.
Identifier: GO:0106217
Parent terms: is a tRNA methylation
